Structure: hindgut proper primordium (part 2 of 2)
Species: Drosophila melanogaster
Database: Alliance of Genome Resources curated wild-type expression
Description: A(n) primordium that develops into some rectum primordium and some large intestine primordium and some small intestine primordium and some embryonic primordium of adult hindgut precursor. It develops from some inclusive hindgut primordium.
Identifier: FBbt:00000441
Parent terms: is a developing embryonic structure; is a primordium; is a posterior ectoderm derivative; part of early extended germ band embryo

Genes expressed here, continued:
- neo: (embryonic stage 12, RNA in situ); (embryonic stage 11, RNA in situ)
- BI-1 (Bax Inhibitor-1): (embryonic stage 11, RNA in situ); (embryonic stage 12, RNA in situ)
- E(spl)m4-BFM: (embryonic stage 9, RNA in situ) PMID:22504274
- yellow-e3 (yellow-e3): (embryonic stage 11, RNA in situ); (embryonic stage 12, RNA in situ)
- mRpL1: (embryonic stage 12, RNA in situ); (embryonic stage 11, RNA in situ)
- CG32428: (embryonic stage 12, RNA in situ); (embryonic stage 11, RNA in situ)
- Srp19: (embryonic stage 11, RNA in situ); (embryonic stage 12, RNA in situ)
- eRF3: (embryonic stage 11, RNA in situ); (embryonic stage 12, RNA in situ)
- Pbgs: (embryonic stage 11, RNA in situ); (embryonic stage 12, RNA in situ)
- CG1542: (embryonic stage 11, RNA in situ); (embryonic stage 12, RNA in situ)
- Hnf4: (embryonic stage 11, RNA in situ); (embryonic stage 12, RNA in situ)
- Gbs-70E: (embryonic stage 11, RNA in situ); (embryonic stage 12, RNA in situ)
- ogre: (embryonic stage 11, RNA in situ); (embryonic stage 12, RNA in situ)
- CG4440 (uncharacterized protein): (embryonic stage 12, RNA in situ); (embryonic stage 11, RNA in situ)
- Tom: (embryonic stage 10, RNA in situ) PMID:22504274; (embryonic stage 9, RNA in situ) PMID:22504274
- pit: (embryonic stage 12, RNA in situ); (embryonic stage 11, RNA in situ)
- CG32855: (embryonic stage 12, RNA in situ); (embryonic stage 11, RNA in situ)
- LamC: (embryonic stage 11, RNA in situ); (embryonic stage 12, RNA in situ)
- btsz: (embryonic stage 12, RNA in situ); (embryonic stage 11, RNA in situ)
- Pgant3: (embryonic stage 11, RNA in situ) PMID:16251381; (embryonic stage 9, RNA in situ) PMID:16251381; 1 more
- Pcl: (embryonic stage 12, RNA in situ); (embryonic stage 11, RNA in situ)
- Mic26-27: (embryonic stage 12, RNA in situ); (embryonic stage 11, RNA in situ)
- CG12576: (embryonic stage 12, RNA in situ); (embryonic stage 11, RNA in situ)
- RpL13A: (embryonic stage 12, RNA in situ); (embryonic stage 11, RNA in situ)
- Lon: (embryonic stage 11, RNA in situ); (embryonic stage 12, RNA in situ)
- ND-PDSW: (embryonic stage 12, RNA in situ); (embryonic stage 11, RNA in situ)
- mmy: (embryonic stage 11, RNA in situ); (embryonic stage 12, RNA in situ)
- Tm1: (embryonic stage 11, RNA in situ); (embryonic stage 12, RNA in situ)
- CG10341: (embryonic stage 11, RNA in situ); (embryonic stage 12, RNA in situ)
- Ibf2: (embryonic stage 11, RNA in situ); (embryonic stage 12, RNA in situ)
- LysRS (Lysyl-tRNA synthetase): (embryonic stage 12, RNA in situ); (embryonic stage 11, RNA in situ)
- Rsod: (embryonic stage 11, RNA in situ); (embryonic stage 12, RNA in situ)
- brk (brinker): (embryonic stage 11, RNA in situ); (embryonic stage 12, RNA in situ)
- Psa: (embryonic stage 11, RNA in situ); (embryonic stage 12, RNA in situ)
- MICAL-like (MICAL-like): (embryonic stage 11, RNA in situ); (embryonic stage 12, RNA in situ)
- CG32500: (embryonic stage 12, RNA in situ); (embryonic stage 11, RNA in situ)
- CG9799: (embryonic stage 12, RNA in situ); (embryonic stage 11, RNA in situ)
- CG1529: (embryonic stage 11, RNA in situ); (embryonic stage 12, RNA in situ)
- Obp99a: (embryonic stage 12, RNA in situ); (embryonic stage 11, RNA in situ)
- Dp1 (Dodeca-satellite-binding protein 1): (embryonic stage 12, RNA in situ); (embryonic stage 11, RNA in situ)
- Chchd3: (embryonic stage 12, RNA in situ); (embryonic stage 11, RNA in situ)
- hid (head involution defective): (embryonic stage 11, RNA in situ); (embryonic stage 12, RNA in situ)
- bowl: (embryonic stage 12, RNA in situ); (embryonic stage 11, RNA in situ)
- ATP8A: (embryonic stage 12, RNA in situ); (embryonic stage 11, RNA in situ); 2 more
- l(2)09851: (embryonic stage 12, RNA in situ); (embryonic stage 11, RNA in situ)
- CCT8 (Chaperonin containing TCP1 subunit 8): (embryonic stage 12, RNA in situ); (embryonic stage 11, RNA in situ)
- l(3)neo38: (embryonic stage 12, RNA in situ); (embryonic stage 11, RNA in situ)
- Cog6: (embryonic stage 12, RNA in situ); (embryonic stage 11, RNA in situ)
- Rint1: (embryonic stage 11, RNA in situ); (embryonic stage 12, RNA in situ)
- Ctps: (embryonic stage 12, RNA in situ); (embryonic stage 11, RNA in situ)
- Noc3: (embryonic stage 12, RNA in situ); (embryonic stage 11, RNA in situ)
- CG1371: (embryonic stage 11, RNA in situ); (embryonic stage 12, RNA in situ)
- shg: (embryonic stage 11, RNA in situ); (embryonic stage 12, RNA in situ)
- scat: (embryonic stage 11, RNA in situ); (embryonic stage 12, RNA in situ)
- fng: (embryonic stage 12, RNA in situ); (embryonic stage 11, RNA in situ)
- wun: (embryonic stage 10, RNA in situ) PMID:11222152
- Drat: (embryonic stage 11, RNA in situ); (embryonic stage 12, RNA in situ)
- Delta (delta): (embryonic stage 12, RNA in situ); (embryonic stage 11, RNA in situ)
- Sox100B: (embryonic stage 12, RNA in situ); (embryonic stage 11, RNA in situ)
- mgl: (embryonic stage 11, RNA in situ); (embryonic stage 12, RNA in situ)
- ND-B14: (embryonic stage 12, RNA in situ); (embryonic stage 11, RNA in situ)
- mew: (embryonic stage 11, RNA in situ); (embryonic stage 12, RNA in situ)
- CG8635: (embryonic stage 11, RNA in situ); (embryonic stage 12, RNA in situ)
- path: (embryonic stage 11, RNA in situ); (embryonic stage 12, RNA in situ)
- P32: (embryonic stage 12, RNA in situ); (embryonic stage 11, RNA in situ)
- PpD3: (embryonic stage 11, RNA in situ); (embryonic stage 12, RNA in situ)
- knrl: (embryonic stage 10, RNA in situ) PMID:11118880
- AsnRS-m: (embryonic stage 11, RNA in situ); (embryonic stage 12, RNA in situ)
- Pvf3: (embryonic stage 11, RNA in situ); (embryonic stage 12, RNA in situ)
- Ns2 (Nucleostemin 2): (embryonic stage 11, RNA in situ); (embryonic stage 12, RNA in situ)
- Nxt1: (embryonic stage 11, RNA in situ); (embryonic stage 12, RNA in situ)
- Noc2: (embryonic stage 12, RNA in situ); (embryonic stage 11, RNA in situ)
- shf: (embryonic stage 11, RNA in situ); (embryonic stage 12, RNA in situ)
- mthl9: (embryonic stage 12, RNA in situ); (embryonic stage 11, RNA in situ)
- RFeSP (Rieske iron-sulfur protein): (embryonic stage 12, RNA in situ); (embryonic stage 11, RNA in situ)
- Con: (embryonic stage 11, RNA in situ) PMID:1363542
- crim: (embryonic stage 11, RNA in situ); (embryonic stage 12, RNA in situ)
- mey: (embryonic stage 12, RNA in situ); (embryonic stage 11, RNA in situ)
- Rop: (embryonic stage 11, RNA in situ); (embryonic stage 12, RNA in situ)
- esn (espinas): (embryonic stage 12, RNA in situ); (embryonic stage 11, RNA in situ)
- dbo: (embryonic stage 11, RNA in situ); (embryonic stage 12, RNA in situ)
- Med (Medea): (embryonic stage 11, RNA in situ); (embryonic stage 12, RNA in situ)
- Cdc42 (Cell division cycle 42): (embryonic stage 11, RNA in situ); (embryonic stage 12, RNA in situ)
- Gfrl: (embryonic stage 10, in situ reporter) PMID:26053861; (embryonic stage 9, in situ reporter) PMID:26053861; 1 more
- Rtnl1: (embryonic stage 11, RNA in situ); (embryonic stage 12, RNA in situ)
- Xbp1: (embryonic stage 12, RNA in situ); (embryonic stage 11, RNA in situ)
- CG10638: (embryonic stage 11, RNA in situ); (embryonic stage 12, RNA in situ)
- CG1910: (embryonic stage 12, RNA in situ); (embryonic stage 11, RNA in situ)
- cwo: (embryonic stage 11, RNA in situ); (embryonic stage 12, RNA in situ)
- Idh3b: (embryonic stage 12, RNA in situ); (embryonic stage 11, RNA in situ)
- Idh3a: (embryonic stage 11, RNA in situ); (embryonic stage 12, RNA in situ)
- kmr: (embryonic stage 11, RNA in situ); (embryonic stage 12, RNA in situ)
- ATPsynO: (embryonic stage 12, RNA in situ); (embryonic stage 11, RNA in situ)
- Rif1 (Rap1 interacting factor 1): (embryonic stage 11, RNA in situ); (embryonic stage 12, RNA in situ)
- larp: (embryonic stage 11, RNA in situ); (embryonic stage 12, RNA in situ)
- kune: (embryonic stage 12, RNA in situ); (embryonic stage 11, RNA in situ)
- crok: (embryonic stage 12, RNA in situ); (embryonic stage 11, RNA in situ)
- Msr-110: (embryonic stage 11, RNA in situ); (embryonic stage 12, RNA in situ)
- Tif-IA: (embryonic stage 12, RNA in situ); (embryonic stage 11, RNA in situ)
- mEFG1: (embryonic stage 12, RNA in situ); (embryonic stage 11, RNA in situ)
- ND-18: (embryonic stage 12, RNA in situ); (embryonic stage 11, RNA in situ)
- skl: (embryonic stage 12, RNA in situ); (embryonic stage 11, RNA in situ)
- TER94: (embryonic stage 12, RNA in situ); (embryonic stage 11, RNA in situ)
- Myo31DF: (embryonic stage 10, RNA in situ); (embryonic stage 11, RNA in situ); 2 more
- Ip259: (embryonic stage 12, RNA in situ); (embryonic stage 11, RNA in situ)
- Cyt-c1 (Cytochrome c1): (embryonic stage 12, RNA in situ); (embryonic stage 11, RNA in situ)
- D: (embryonic stage 11, immunohistochemistry) PMID:10753518; (embryonic stage 12, RNA in situ); 1 more
- Pcyt1: (embryonic stage 11, RNA in situ); (embryonic stage 12, RNA in situ)
- CG33672: (embryonic stage 12, RNA in situ); (embryonic stage 11, RNA in situ)
- ath: (embryonic stage 12, RNA in situ); (embryonic stage 11, RNA in situ)
- lok: (embryonic stage 11, RNA in situ); (embryonic stage 12, RNA in situ)
- byn: (embryonic stage 11, RNA in situ); (embryonic stage 12, RNA in situ)
- CG32625 (uncharacterized protein): (embryonic stage 11, RNA in situ); (embryonic stage 12, RNA in situ)
- Sema5c: (embryonic stage 11, RNA in situ); (embryonic stage 12, RNA in situ); 1 more
- CG5114: (embryonic stage 11, RNA in situ); (embryonic stage 12, RNA in situ)
- atos (atossa): (embryonic stage 12, RNA in situ); (embryonic stage 11, RNA in situ)
- Arf6: (embryonic stage 12, RNA in situ); (embryonic stage 11, RNA in situ)
- Sar1: (embryonic stage 12, RNA in situ); (embryonic stage 11, RNA in situ)
- grnd: (embryonic stage 11, RNA in situ); (embryonic stage 12, RNA in situ)
- fkh: (embryonic stage 11, in situ reporter) PMID:26053861; (embryonic stage 11, RNA in situ); 8 more
- CG32857: (embryonic stage 12, RNA in situ); (embryonic stage 11, RNA in situ)
- PolD1: (embryonic stage 11, RNA in situ); (embryonic stage 12, RNA in situ)
- miple1: (embryonic stage 12, RNA in situ); (embryonic stage 11, RNA in situ)
- bbg: (embryonic stage 11, RNA in situ) PMID:16423565; (embryonic stage 11, RNA in situ); 8 more
- aus: (embryonic stage 11, RNA in situ); (embryonic stage 12, RNA in situ)
- eIF4E1: (embryonic stage 12, RNA in situ); (embryonic stage 11, RNA in situ)
- Pgant1: (late extended germ band stage, RNA in situ) PMID:16251381; (embryonic stage 13, RNA in situ) PMID:16251381; 4 more
- POSH: (embryonic stage 11, RNA in situ); (embryonic stage 12, RNA in situ)
- CG6398: (embryonic stage 11, RNA in situ); (embryonic stage 12, RNA in situ)
- CG7567: (embryonic stage 11, RNA in situ); (embryonic stage 12, RNA in situ)
- cbt: (embryonic stage 12, RNA in situ); (embryonic stage 11, RNA in situ)
- rdx: (embryonic stage 11, RNA in situ); (embryonic stage 12, RNA in situ)
- CCT5: (embryonic stage 12, RNA in situ); (embryonic stage 11, RNA in situ)
- CG1236: (embryonic stage 12, RNA in situ); (embryonic stage 11, RNA in situ)
- CG30159: (embryonic stage 12, RNA in situ); (embryonic stage 11, RNA in situ)
- Ttd14: (embryonic stage 11, RNA in situ); (embryonic stage 12, RNA in situ)
- bap: (embryonic stage 11, immunohistochemistry) PMID:11691840
- eIF2γ: (embryonic stage 12, RNA in situ); (embryonic stage 11, RNA in situ)
- janA: (embryonic stage 12, RNA in situ); (embryonic stage 11, RNA in situ)
- clu: (embryonic stage 11, RNA in situ); (embryonic stage 12, RNA in situ)
- Meltrin: (embryonic stage 11, RNA in situ); (embryonic stage 12, RNA in situ)
- Dph1: (embryonic stage 12, RNA in situ); (embryonic stage 11, RNA in situ)
- GLaz: (embryonic stage 9, RNA in situ) PMID:10949044; (embryonic stage 10, RNA in situ) PMID:10949044
- Sec61beta: (embryonic stage 11, RNA in situ); (embryonic stage 12, RNA in situ)
- RpS15Ab: (embryonic stage 12, RNA in situ); (embryonic stage 11, RNA in situ)
- Tsp42Ea: (embryonic stage 11, RNA in situ); (embryonic stage 12, RNA in situ)
- Dyro: (embryonic stage 12, RNA in situ); (embryonic stage 11, RNA in situ)
- CG2493: (embryonic stage 11, RNA in situ); (embryonic stage 12, RNA in situ)
- La: (embryonic stage 11, RNA in situ); (embryonic stage 12, RNA in situ)
- eIF3j: (embryonic stage 12, RNA in situ); (embryonic stage 11, RNA in situ)
- CG11583: (embryonic stage 11, RNA in situ); (embryonic stage 12, RNA in situ)
- CG8066: (embryonic stage 12, RNA in situ); (embryonic stage 11, RNA in situ)
- CG7016: (embryonic stage 11, RNA in situ); (embryonic stage 12, RNA in situ)
- TBPH: (embryonic stage 11, RNA in situ); (embryonic stage 12, RNA in situ)
- Hsp26: (embryonic stage 12, RNA in situ); (embryonic stage 11, RNA in situ)
- lqfR: (embryonic stage 12, RNA in situ); (embryonic stage 11, RNA in situ)
- TBC1D23 (TBC1 domain family member 23): (embryonic stage 11, RNA in situ); (embryonic stage 12, RNA in situ)
- kek5: (embryonic stage 11, RNA in situ); (embryonic stage 12, RNA in situ)
- bora: (embryonic stage 11, RNA in situ); (embryonic stage 12, RNA in situ)
- Spt: (embryonic stage 12, RNA in situ); (embryonic stage 11, RNA in situ)
- nrv2: (embryonic stage 12, RNA in situ); (embryonic stage 11, RNA in situ)
- ine: (embryonic stage 11, RNA in situ); (embryonic stage 12, RNA in situ)
- Gdi: (embryonic stage 11, RNA in situ); (embryonic stage 12, RNA in situ)
- mav: (embryonic stage 10, RNA in situ) PMID:10906462; (embryonic stage 9, RNA in situ) PMID:10906462
- CG11771 (uncharacterized protein): (embryonic stage 11, RNA in situ); (embryonic stage 12, RNA in situ)
- CG1785 (uncharacterized protein): (embryonic stage 12, RNA in situ); (embryonic stage 11, RNA in situ)
- mRpL39: (embryonic stage 12, RNA in situ); (embryonic stage 11, RNA in situ)
- Gmppb (GDP-mannose pyrophosphorylase B): (embryonic stage 12, RNA in situ); (embryonic stage 11, RNA in situ)
- mRpL43: (embryonic stage 11, RNA in situ); (embryonic stage 12, RNA in situ)
- ATPsynG (ATP synthase, subunit G): (embryonic stage 12, RNA in situ); (embryonic stage 11, RNA in situ)
- SrpRalpha (Signal recognition particle receptor alpha): (embryonic stage 11, RNA in situ); (embryonic stage 12, RNA in situ)
- CG18273: (embryonic stage 12, RNA in situ); (embryonic stage 11, RNA in situ)
- p53: (embryonic stage 10, RNA in situ) PMID:10778859
- erm: (embryonic stage 12, RNA in situ); (embryonic stage 11, RNA in situ)
- ND-23: (embryonic stage 12, RNA in situ); (embryonic stage 11, RNA in situ)
- Neb-cGP: (embryonic stage 11, RNA in situ); (embryonic stage 12, RNA in situ)
- CG11980: (embryonic stage 12, RNA in situ); (embryonic stage 11, RNA in situ)
- E(spl)malpha-BFM: (embryonic stage 9, RNA in situ) PMID:22504274
- Galphaq (G protein alpha subunit q): (embryonic stage 11, RNA in situ); (embryonic stage 12, RNA in situ)
- CG31776: (embryonic stage 12, RNA in situ) PMID:16251381; (embryonic stage 13, RNA in situ) PMID:16251381
- Unc-115a: (embryonic stage 11, RNA in situ); (embryonic stage 12, RNA in situ)
- heph: (embryonic stage 12, RNA in situ); (embryonic stage 11, RNA in situ)
- Sec24CD: (embryonic stage 11, RNA in situ); (embryonic stage 12, RNA in situ)
- koi: (embryonic stage 11, RNA in situ); (embryonic stage 12, RNA in situ)
- ImpE1: (embryonic stage 11, RNA in situ); (embryonic stage 12, RNA in situ)
- gukh: (embryonic stage 11, RNA in situ); (embryonic stage 12, RNA in situ)
- Naa20A: (embryonic stage 12, RNA in situ); (embryonic stage 11, RNA in situ)
- smash: (embryonic stage 12, RNA in situ); (embryonic stage 11, RNA in situ)
- Inx2: (embryonic stage 11, RNA in situ); (embryonic stage 12, RNA in situ)
- CG9628: (embryonic stage 12, RNA in situ); (embryonic stage 11, RNA in situ)
- CG17593: (embryonic stage 12, RNA in situ); (embryonic stage 11, RNA in situ)
- Hmu: (embryonic stage 11, RNA in situ); (embryonic stage 12, RNA in situ)
- Rbf: (embryonic stage 12, RNA in situ); (embryonic stage 11, RNA in situ)
- FucT6: (embryonic stage 12, RNA in situ); (embryonic stage 11, RNA in situ)
- wun2: (embryonic stage 10, RNA in situ) PMID:11222152
- CCT4: (embryonic stage 12, RNA in situ); (embryonic stage 11, RNA in situ)
- CG1416: (embryonic stage 12, RNA in situ); (embryonic stage 11, RNA in situ)
- Aps (Aps pyrophosphatase): (embryonic stage 11, RNA in situ); (embryonic stage 12, RNA in situ)
- CG13313 (uncharacterized protein): (embryonic stage 11, RNA in situ); (embryonic stage 12, RNA in situ)
- dysf: (embryonic stage 12, RNA in situ) PMID:11404084; (embryonic stage 14, RNA in situ) PMID:11404084; 3 more
- SERCA: (embryonic stage 12, RNA in situ); (embryonic stage 11, RNA in situ)
- otp: (embryonic stage 10, RNA in situ) PMID:11784087; (embryonic stage 11, RNA in situ); 2 more
- r-l (rudimentary-like): (embryonic stage 11, RNA in situ); (embryonic stage 12, RNA in situ)
- Egm: (embryonic stage 12, RNA in situ); (embryonic stage 11, RNA in situ)
- egl: (embryonic stage 12, RNA in situ); (embryonic stage 11, RNA in situ)
- Vdup1: (embryonic stage 12, RNA in situ); (embryonic stage 11, RNA in situ)
- Art3: (embryonic stage 11, RNA in situ); (embryonic stage 12, RNA in situ)
- nero: (embryonic stage 12, RNA in situ); (embryonic stage 11, RNA in situ)
- wg: (embryonic stage 12, RNA in situ); (embryonic stage 11, RNA in situ)
- CG9302: (embryonic stage 11, RNA in situ); (embryonic stage 12, RNA in situ)
- rngo: (embryonic stage 12, RNA in situ); (embryonic stage 11, RNA in situ)
- indra: (embryonic stage 12, RNA in situ); (embryonic stage 11, RNA in situ)
- Etl1: (embryonic stage 12, RNA in situ); (embryonic stage 11, RNA in situ)
- rt (rotated abdomen): (embryonic stage 10, RNA in situ) PMID:15271988
- CG42268: (embryonic stage 12, RNA in situ); (embryonic stage 11, RNA in situ)
- Hibch (3-hydroxyisobutyryl-CoA hydrolase): (embryonic stage 11, RNA in situ); (embryonic stage 12, RNA in situ)
- Prx5: (embryonic stage 12, RNA in situ); (embryonic stage 11, RNA in situ)
- CG1598: (embryonic stage 11, RNA in situ); (embryonic stage 12, RNA in situ)
- step: (embryonic stage 12, RNA in situ); (embryonic stage 11, RNA in situ)
- CG14860: (embryonic stage 12, RNA in situ); (embryonic stage 11, RNA in situ)
- rept: (embryonic stage 11, RNA in situ); (embryonic stage 12, RNA in situ)
- CG1273: (embryonic stage 12, RNA in situ); (embryonic stage 11, RNA in situ)
- ND-39: (embryonic stage 11, RNA in situ); (embryonic stage 12, RNA in situ)
- Stt3B (Catalytic subunit 3B of the oligosaccharyltransferase complex): (embryonic stage 12, RNA in situ); (embryonic stage 11, RNA in situ)
- CG31871 (uncharacterized protein): (embryonic stage 12, RNA in situ); (embryonic stage 11, RNA in situ)
- Shrm: (embryonic stage 12, RNA in situ); (embryonic stage 11, RNA in situ)
- CCT3: (embryonic stage 12, RNA in situ); (embryonic stage 11, RNA in situ)
- slmo: (embryonic stage 12, RNA in situ); (embryonic stage 11, RNA in situ)
- SKIP: (embryonic stage 11, RNA in situ); (embryonic stage 12, RNA in situ)
- Tom40: (embryonic stage 12, RNA in situ); (embryonic stage 11, RNA in situ)
- CG17271: (embryonic stage 11, RNA in situ); (embryonic stage 12, RNA in situ)
- CG17646: (embryonic stage 11, RNA in situ); (embryonic stage 12, RNA in situ)
- Cat: (embryonic stage 11, RNA in situ); (embryonic stage 12, RNA in situ)
- Dcp-1: (embryonic stage 12, RNA in situ); (embryonic stage 11, RNA in situ)
- en: (embryonic stage 11, RNA in situ); (embryonic stage 12, RNA in situ)
- l(1)sc: (embryonic stage 12, RNA in situ); (embryonic stage 11, RNA in situ)
- su(Hw): (embryonic stage 11, RNA in situ); (embryonic stage 12, RNA in situ)
- knk: (embryonic stage 11, RNA in situ); (embryonic stage 12, RNA in situ)
- Ilk: (embryonic stage 11, RNA in situ) PMID:11238456
- nmd: (embryonic stage 12, RNA in situ); (embryonic stage 11, RNA in situ)
- Polr1B (RNA polymerase I subunit B): (embryonic stage 12, RNA in situ); (embryonic stage 11, RNA in situ)
- Adf1: (embryonic stage 12, RNA in situ); (embryonic stage 11, RNA in situ)
- NHP2: (embryonic stage 11, RNA in situ); (embryonic stage 12, RNA in situ)
- Inx3 (Innexin 3): (embryonic stage 11, RNA in situ); (embryonic stage 12, RNA in situ)
- zfh2: (embryonic stage 11, RNA in situ); (embryonic stage 12, RNA in situ)
- bou: (embryonic stage 12, RNA in situ); (embryonic stage 11, RNA in situ)
- mRpS30: (embryonic stage 11, RNA in situ); (embryonic stage 12, RNA in situ)
- CG13295: (embryonic stage 12, RNA in situ); (embryonic stage 11, RNA in situ)
- ZnT41F: (embryonic stage 12, RNA in situ); (embryonic stage 11, RNA in situ)
- CG4679: (embryonic stage 11, RNA in situ); (embryonic stage 12, RNA in situ)
- tmod: (embryonic stage 11, RNA in situ); (embryonic stage 12, RNA in situ)
- mRpS26: (embryonic stage 11, RNA in situ); (embryonic stage 12, RNA in situ)
- kni: (embryonic stage 11, immunohistochemistry) PMID:11118880; (embryonic stage 13, immunohistochemistry) PMID:11118880; 4 more
- CG5800: (embryonic stage 12, RNA in situ); (embryonic stage 11, RNA in situ)
- CG31689: (embryonic stage 11, RNA in situ); (embryonic stage 12, RNA in situ)
- tkv (thickveins): (embryonic stage 11, RNA in situ); (embryonic stage 12, RNA in situ)
- RnpS1: (embryonic stage 12, RNA in situ); (embryonic stage 11, RNA in situ)
- Cpsf73: (embryonic stage 12, RNA in situ); (embryonic stage 11, RNA in situ)
- Grp170: (embryonic stage 11, RNA in situ); (embryonic stage 12, RNA in situ)
- capu: (embryonic stage 12, RNA in situ); (embryonic stage 11, RNA in situ)
- Sdc: (embryonic stage 12, RNA in situ); (embryonic stage 11, RNA in situ)
- vig: (embryonic stage 11, RNA in situ); (embryonic stage 12, RNA in situ)
- chk: (embryonic stage 12, RNA in situ); (embryonic stage 11, RNA in situ)
- CG12581: (embryonic stage 12, RNA in situ); (embryonic stage 11, RNA in situ)
- IleRS: (embryonic stage 12, RNA in situ); (embryonic stage 11, RNA in situ)
- Wnt4 (Wnt oncogene analog 4): (embryonic stage 12, RNA in situ); (embryonic stage 11, RNA in situ)
- ScsbetaG: (embryonic stage 12, RNA in situ); (embryonic stage 11, RNA in situ)
- Dys: (embryonic stage 11, RNA in situ); (embryonic stage 12, RNA in situ)
- Prosalpha6 (Proteasome alpha6 subunit): (embryonic stage 12, RNA in situ); (embryonic stage 11, RNA in situ)
- CG11275: (embryonic stage 12, RNA in situ); (embryonic stage 11, RNA in situ)
- VhaAC39-1: (embryonic stage 12, RNA in situ); (embryonic stage 11, RNA in situ)
- prg: (embryonic stage 11, RNA in situ); (embryonic stage 12, RNA in situ)
- nclb: (embryonic stage 12, RNA in situ); (embryonic stage 11, RNA in situ)
- hry: (embryonic stage 12, RNA in situ); (embryonic stage 11, RNA in situ)
- ko: (embryonic stage 11, RNA in situ) PMID:9311990
- Stat92E: (embryonic stage 11, RNA in situ); (embryonic stage 12, RNA in situ)
- GlyRS: (embryonic stage 11, RNA in situ); (embryonic stage 12, RNA in situ)
- Moe: (embryonic stage 12, RNA in situ); (embryonic stage 11, RNA in situ)
- CG8818: (embryonic stage 11, RNA in situ); (embryonic stage 12, RNA in situ)
- Sec23: (embryonic stage 12, RNA in situ); (embryonic stage 11, RNA in situ)
- mRpS31: (embryonic stage 12, RNA in situ); (embryonic stage 11, RNA in situ)
- CG15118: (embryonic stage 12, RNA in situ); (embryonic stage 11, RNA in situ)
- rib: (embryonic stage 12, RNA in situ); (embryonic stage 11, RNA in situ)
- RnrS: (embryonic stage 12, RNA in situ); (embryonic stage 11, RNA in situ)
- Non3: (embryonic stage 12, RNA in situ); (embryonic stage 11, RNA in situ)
- PCNA: (embryonic stage 11, RNA in situ); (embryonic stage 12, RNA in situ)
- RapGAP1: (embryonic stage 12, RNA in situ); (embryonic stage 11, RNA in situ)
- Vha100-2: (embryonic stage 12, RNA in situ); (embryonic stage 11, RNA in situ)
- eIF3g1: (embryonic stage 12, RNA in situ); (embryonic stage 11, RNA in situ)
- FoxL1: (embryonic stage 11, RNA in situ) PMID:27618755; (embryonic stage 9, RNA in situ) PMID:27618755; 2 more
- Lac: (embryonic stage 12, RNA in situ); (embryonic stage 11, RNA in situ)
- Pino: (embryonic stage 11, RNA in situ); (embryonic stage 12, RNA in situ)
- CG4455: (embryonic stage 11, RNA in situ); (embryonic stage 12, RNA in situ)
- Nap1: (embryonic stage 11, RNA in situ); (embryonic stage 12, RNA in situ)
- Cox10: (embryonic stage 11, RNA in situ); (embryonic stage 12, RNA in situ)
- Trmt6: (embryonic stage 11, RNA in situ); (embryonic stage 12, RNA in situ)
